Organism: Mus musculus
Source: miEAA, miRTarBase mature

microRNAs (2):
mmu-miR-297a-5p mmu-miR-136-5p

microRNA set: Zc3h12b
